Organism: Homo sapiens
Source: Enrichr library Rare Diseases AutoRIF ARCHS4 Predictions
Set type: genes associated with a disease
Resource: https://amp.pharm.mssm.edu/geneshot/

Genes (200):
SREBF2, CPSF7, PTPRS, PTBP1, ERF, NSD2, UBQLN4, INCENP, SF3A2, SYNGAP1, KDM3B, SLC38A3, CREBBP, FGL1, DDX11, EFS, MIDN, HERC2, FUS, ZBTB12, INPPL1, SETD1A, TNRC18, HS6ST1, NEURL4,
HUWE1, MGRN1, MTOR, SOX12, ITIH3, RPTOR, ARID1A, RBM15B, PRR12, MAML1, BRD2, INTS3, CIC, YLPM1, ZNF609, C4A, CSNK1G2, WDFY3, SPEN, NSD1, PKD1P1, UPF1, WNK1, SRRM2, PATZ1,
ZNF703, RERE, PRRC2B, MACF1, EEF2, SCRIB, LLGL1, MAZ, DDX17, OBSL1, EP300, TCF3, BOC, TRIM28, NOTCH1, CABIN1, ZC3H7B, STRN4, SMO, KDM5C, SF1, SALL1, RCOR2, HIP1, ALDH4A1,
HCFC1, EHMT2, CBX2, CHD4, RBM33, ZNF219, SMARCA4, CNOT3, SMARCD1, LMNB1, MBL2, SALL2, SRCAP, ULK1, PRPF8, DCHS1, PBX2, TCF20, ZSWIM8, TSC2, MLLT1, SERPINF2, PTMS, HNRNPUL1, NOTCH2,
PKD1P6, TRRAP, CHERP, QKI, CRAMP1, POM121, DAG1, NOP9, FBXL19, TAOK2, KPNB1, KMT2A, MTA1, SNRNP200, SKI, SBF1, IGF2BP1, LMNB2, ZNF592, SIN3B, DIDO1, SNRNP70, KHSRP, POM121C, PROC,
TICRR, C8A, TTYH3, PLXNB1, ARHGAP35, HNRNPU, NLGN2, AGT, MCM3AP, PAH, ARHGEF11, CSNK1E, ADGRL1, RAI1, EP400, AMBP, PTOV1, KAT6A, PHRF1, LRIG1, UBR4, HNRNPL, ZMYM3, NUMA1, PLCG1,
ACIN1, ILF3, AFDN, MTCL2, GPT2, INTS1, DENND5A, CAD, NPIPA1, SELENON, ARHGEF40, DVL3, FAM168A, BAZ2A, F2, NT5DC2, HTT, TEAD2, PRRC2A, RP11-1212A22.1, ASXL1, POLR2A, BTBD2, MEGF8, VANGL2,
HECTD4, ATXN2L, ATN1, AP3D1, GTF3C1, GCN1, CDK5RAP2, RP11-958N24.1, NCOR2, FBRSL1, DCAF15, SMARCC1, NEO1, GATAD2A, KIF26A, ZCCHC14, CTB-50L17.10, SFPQ, B4GALNT4, CNOT1, COL27A1, KMT2B, PPP6R2, ASGR2, GAS1

Gene list: Bone dysplasia corpus callosum agenesis
